# folate transformations

Organism: Homo sapiens
Source: Harmonizome dataset HumanCyc Pathways
Set type: pathway
Association: protein-pathway associations from curated pathways
Measurement: association by literature curation

Genes (10):
- ALDH1L1 (aldehyde dehydrogenase 1 family member L1)
- MTHFR (methylenetetrahydrofolate reductase)
- MTHFD2L (methylenetetrahydrofolate dehydrogenase (NADP+ dependent) 2 like)
- SHMT2 (serine hydroxymethyltransferase 2)
- MTR (5-methyltetrahydrofolate-homocysteine methyltransferase)
- ALDH1L2 (aldehyde dehydrogenase 1 family member L2)
- MTHFD2 (methylenetetrahydrofolate dehydrogenase (NADP+ dependent) 2, methenyltetrahydrofolate cyclohydrolase)
- SHMT1 (serine hydroxymethyltransferase 1)
- MTHFD1L (methylenetetrahydrofolate dehydrogenase (NADP+ dependent) 1 like)
- MTHFD1 (methylenetetrahydrofolate dehydrogenase, cyclohydrolase and formyltetrahydrofolate synthetase 1)
